mmu-miR-677-5p
Mus musculus, Enrichr library miRTarBase 2017

Set type: experimentally supported targets of a microRNA
Resource: http://mirtarbase.mbc.nctu.edu.tw/

Genes (36):
CXORF21, Tapt1, Mtf1, Marchf8, Ubr3, Ednra, Efr3a, Disp2, Pomk, Nol7, Grik3, Zfp516, Elovl7, Trim9, Acmsd, Gnptg, Itgb3, B3gnt5, Rxrb, Slc25a33, Ago1, Sptbn1, Clasp1, Iws1, Josd1,
Fignl2, Gid4, Drc5, Ctdspl2, B3galt5, Ceacam1, Sin3a, Fign, Nrsn1, Nbl1, Ms4a15
